# peptidyl-serine phosphorylation (GO:0018105)

Organism: Caenorhabditis elegans
Source: WormEnrichr library GO Biological Process AutoRIF Predicted zscore
Set type: genes predicted for the term from their co-expression with genes already linked to it

Genes (200):
act-2, adr-1, ain-2, alg-2, ama-1, ani-1, asd-1, atg-18, athp-1, attf-2, B0511.12, baz-2, bet-2, bltp-2, bmk-1, brf-1, C09H10.5, C35E7.5, C41D11.3, C50B6.3, C50F2.2, cam-1, capg-1, cbp-1, cbpl-1,
ccr-4, ccz-1, cdc-14, cdc-25.2, cdc-5L, cdl-1, ced-3, ced-4, ced-9, chdp-1, citk-1, cnk-1, coh-1, csk-1, cya-1, cyk-4, dao-5, ddx-15, ddx-17, die-1, dip-2, dnc-1, dog-1, dpy-21, dscc-1,
EEED8.15, efl-1, egl-27, emb-5, ergo-1, F09G2.2, F13B12.6, F31A3.5, F33E11.3, F54D5.5, gck-2, gei-4, gei-6, gld-4, gsp-2, hda-1, hel-1, him-1, hmp-1, hrpa-1, hrpf-2, hrpr-1, hrpu-1, htz-1, icp-1,
ifet-1, ima-3, ing-3, isw-1, jmjd-2, K10C3.4, kin-4, kle-2, lat-1, lem-4, let-526, let-711, lex-1, lin-13, lin-36, lin-49, lin-54, lin-66, lsy-12, lsy-22, math-33, mbk-2, mcd-1, mcm-2, mcm-7,
mdt-27, meg-2, mel-11, mep-1, mes-3, mig-38, mtm-3, mys-2, nfi-1, nfya-1, nhl-2, nos-3, nosr-1, npp-3, npp-7, npp-8, nrd-1, nrde-3, ntl-4, ntl-9, nurf-1, panl-3, par-2, pbrm-1, pcf-11,
pcn-1, pig-1, pis-1, pkhm-2, pkn-1, pola-1, ppm-1.D, pqe-1, pqn-20, pqn-59, pup-2, pygo-1, R09F10.3, rbm-26, rga-4, rha-1, rin-1, sam-4, scc-1, scc-3, sdc-1, set-16, set-2, smc-3, smc-4,
smgl-2, smk-1, snpc-4, snrp-200, sop-2, sop-3, spdl-1, spk-1, spr-5, spt-5, src-1, sumv-1, sup-17, sur-2, swsn-1, swsn-6, swsn-7, sys-1, szy-20, T09B4.5, T26A8.4, taf-2, tam-1, tbc-20, tebp-1,
tim-1, tlk-1, top-2, tpxl-1, tres-1, ulp-2, unc-40, unc-84, ung-1, vab-1, vbh-1, wee-1.3, wnk-1, xpo-1, Y48G1C.8, Y4C6B.1, Y77E11A.7, Y79H2A.3, zen-4, zer-1, zfp-1, ZK1053.4, ZK484.3, ztf-29, ztf-8
